Set: NR4A2
Species: Homo sapiens
Database: Harmonizome dataset ChEA Transcription Factor Targets
Description: nuclear receptor subfamily 4, group A, member 2. This gene encodes a member of the steroid-thyroid hormone-retinoid receptor superfamily. The encoded protein may act as a transcription factor. Mutations in this gene have been associated with disorders related to dopaminergic dysfunction, including Parkinson disease, schizophernia, and manic depression. Misregulation of this gene may be associated with rheumatoid arthritis. Alternatively spliced transcript variants have been described, but their biological validity has not been determined. [provided by RefSeq, Jul 2008] (NCBI Entrez Gene Database, 4929)
Link: http://www.ncbi.nlm.nih.gov/gene/4929
Set type: transcription factor
Association: target gene-transcription factor associations from low-throughput or high-throughput transcription factor functional studies
Measurement: association by data aggregation

Genes (167):
RPL26, ELOVL6, MRGPRX3, BOLA3, DYNLT1, SNAP25, PRKAR2A, NUP62, UBTF, ADGRL3, AMDHD2, IFT20, PTPRU, FAM156A, DYNLRB2, ADAM12, TUBA4A, FSHB, FDXR, ZNF146, ZNF383, RTN1, ZNF585A, DPYS, MYT1L,
WDR13, RAB3C, ARID5B, CDK5RAP2, ZMYM2, BRSK1, SRMS, GPC2, SRPRA, CCDC7, NLRP4, MAP2, STMN4, TNFAIP1, MYCN, PLEKHB1, ZFP37, ZBTB38, UBAP2L, NEU2, ZNF566, TMED6, ANLN, CYP3A5, SLC4A1AP,
MRPS18B, FGD5, KLF7, GRB10, CHM, GKAP1, BCCIP, STAG3, ATP13A2, REXO2, KLHL26, KARS1, MARCKS, TSN, UGT1A9, CD200R1L, MAGEA2, PSMD8, ELAVL4, GRIN2D, OR52K2, ARID3B, TCF7L2, SASH3, RBM15,
SEMA6A, MAGI2, TRIB2, LMTK3, MTUS1, LNX1, NFKBIB, OR6X1, PDLIM5, ZNF260, MAST1, CARTPT, CHN1, RUNX1T1, ACSL3, FBF1, PON1, WSB2, ATN1, PHLDB2, DCXR, TMEM98, ASAP2, ZNF580, ZWINT,
DKKL1, UPB1, IFT54, UGT1A5, PRCP, ZBTB18, ADGRB3, SLC18A2, FGF12, KHDRBS1, HAPLN4, CELF2, SCML2, GABBR1, TRPM8, RGS2, BRD2, ARL9, SIRT2, REEP3, ADGRF2P, TUBB2A, ATP1A3, ADGRD1, ARPP21,
KCTD15, LILRB3, FBXO36, SRSF3, ITPR1, MMP16, CCL21, SLC17A6, SRP9, PHB1, TRIP12, HRH4, IL4I1, PPIA, CXXC4, UROS, SERPINA10, UBQLN2, DPP6, PFKFB2, CPE, TUBB2B, TSC22D1, PLD3, GPM6A,
FOXRED1, ATF5, PXDN, ZNF608, TEAD2, SFI1, AURKC, CDC42BPB, TNRC18, EFCAB5, UBASH3A, SSBP3, PPP1R10, WDR45B, CBX7, ARHGAP22, LHX5
